Organism: Arabidopsis thaliana
Source: AGRIS AtRegNet

Confirmed direct targets, PMID 25533953 (5):
REV, HCT, PHB, 4CL1, CYP98A3

Unconfirmed direct targets, activated, PMID 25265867 (1):
- VND7 (vascular related NAC-domain protein 7)

Transcription factor: NAC032 (AT1G77450)
